# aminoacyl-tRNA synthetase multienzyme complex (GO:0017101)

Organism: Mus musculus
Source: miEAA, GO Annotations indirect mature

microRNAs (6):
mmu-miR-741-3p, mmu-miR-466i-5p, mmu-miR-466k, mmu-miR-376c-3p, mmu-miR-297a-5p, mmu-miR-466d-5p
